B cell mediated immunity
Gallus gallus, Gene Ontology annotations

Any process involved with the carrying out of an immune response by a B cell, through, for instance, the production of antibodies or cytokines, or antigen presentation to T cells.

Identifier: GO:0019724
Synonyms: B lymphocyte mediated immune effector process; B lymphocyte mediated immunity; B-cell mediated immune effector process; B-cell mediated immunity; B-lymphocyte mediated immune effector process; B-lymphocyte mediated immunity
Parent terms: is a lymphocyte mediated immunity; is a adaptive immune response based on somatic recombination of immune receptors built from immunoglobulin superfamily domains
Child terms with annotated genes: immunoglobulin mediated immune response (46)
Aspect: biological process
Evidence codes: IEA electronic annotation

Genes annotated directly (1):
- CD40 (CD40 molecule): involved in, IEA

Further genes annotated to more specific terms (46):
- NFKBIZ (NFKB inhibitor zeta)
- RNF8 (ring finger protein 8)
- A0A8V0XDT2
- A0A8V0XEJ5
- A0A8V0XL71
- A0A8V0XE86
- CARD9 (caspase recruitment domain family member 9)
- A0A8V0XA79
- CRCBL (cytokine receptor common subunit beta-like)
- A0A1D5PIR0
- A0A8V0XKX6
- CSF2RB (colony stimulating factor 2 receptor beta common subunit)
- A0A8V0XH58
- A0A8V0ZYR1
- A0A8V0ZXT0
- A0A8V0XL81
- A0A8V1AB17
- P20763
- NBN (nibrin)
- A0A8V0XKY1
- A0A8V0XE96
- A0A8V0XJY0
- CD81 (CD81 molecule)
- A0A8V0XAD3
- A0A8V0XL67
- A0A8V1A3W0
- IL2RB (interleukin 2 receptor subunit beta)
- C1S (complement C1s)
- A0A8V0XEJ0
- MSH2 (mutS homolog 2)
- A0A8V1A2Y7
- A0A8V0XE11
- IL9R (interleukin 9 receptor)
- P01875
- A0A8V0ZXR0
- A0A8V1A2X7
- C1QA (complement C1q A chain)
- A0A8V1A609
- A0A8V0XKS3
- A0A8V1A3P2
- A0A8V0XA97
- A0A8V1A7S7
- A0A8V0XA34
- KIAA1841 (KIAA1841)
- HSPD1 (heat shock protein family D (Hsp60) member 1)
- A0A8V0XGU7
